athp-1 (PHD-type domain-containing protein) (part 1 of 6)
Caenorhabditis elegans, TF2DNA, genes with a predicted binding site upstream

Predicted targets (16957):
21ur-10032, 21ur-10109, 21ur-10290, 21ur-11407, 21ur-11429, 21ur-12313, 21ur-12337, 21ur-12508, 21ur-12634, 21ur-13277, 21ur-13395, 21ur-13999, 21ur-14258, 21ur-14437, 21ur-14652, 21ur-14670, 21ur-14916, 21ur-14945, 21ur-15312, 21ur-15319, 21ur-15364, 21ur-15405, 21ur-15455, 21ur-15540, 21ur-181,
21ur-2108, 21ur-4153, 21ur-9334, 2L52.1, 2RSSE.2, 6R55.2, aagr-1, aagr-2, aagr-4, aaim-1, aak-1, aak-2, aakb-1, aakb-2, aakg-1, aakg-2, aakg-3, aakg-4, aakg-5, aap-1, aars-1, aars-2, aass-1, aat-1, aat-2,
aat-3, aat-4, aat-5, aat-6, aat-7, aat-8, aatf-1, abce-1, abcf-1, abcf-2, abcf-3, abch-1, abcx-1, abf-1, abf-2, abf-3, abf-4, abf-5, abf-6, abhd-11.1, abhd-11.2, abhd-12, abhd-14, abhd-3.1, abhd-5.1,
abhd-5.2, abi-1, abl-1, abt-1, abt-2, abt-4, abt-5, abt-6, abtm-1, abts-1, abts-2, abts-3, abts-4, abu-1, abu-11, abu-13, abu-14, abu-15, abu-2, abu-3, abu-5, abu-6, abu-7, abu-8, abu-9,
AC3.12, AC3.5, AC7.3, AC8.10, AC8.12, AC8.3, AC8.7, acaa-2, acbp-1, acbp-3, acbp-4, acbp-5, acbp-6, acbp-7, acbp-8, acc-1, acc-2, acc-3, acc-4, acd-1, acd-2, acd-3, acd-4, acd-5, acdh-1,
acdh-11, acdh-12, acdh-13, acdh-3, acdh-4, acdh-5, acdh-6, acdh-7, acdh-8, acds-10, ace-1, ace-2, ace-3, acer-1, acin-1, acl-1, acl-11, acl-13, acl-14, acl-2, acl-3, acl-4, acl-5, acl-6, acl-7,
acl-8, acl-9, acly-1, acly-2, acn-1, aco-2, acox-1.1, acox-1.2, acox-1.3, acox-1.5, acox-1.6, acox-3, acp-2, acp-3, acp-4, acp-5, acp-6, acp-7, acr-10, acr-11, acr-12, acr-14, acr-15, acr-16, acr-17,
acr-18, acr-19, acr-21, acr-23, acr-24, acr-25, acr-3, acr-5, acr-6, acr-7, acr-8, acs-10, acs-11, acs-12, acs-13, acs-14, acs-15, acs-17, acs-18, acs-19, acs-2, acs-20, acs-21, acs-23, acs-24,
acs-25, acs-3, acs-4, acs-5, acs-6, acs-7, acsd-1, act-1, act-2, act-3, act-5, actl-1, acy-1, acy-3, acy-4, adah-1, adbp-1, adbp-2, add-1, add-2, adh-1, adh-5, adm-4, ador-1, adpr-1,
adr-1, adr-2, adsl-1, adss-1, adt-1, adt-2, aex-1, aex-3, aex-4, aex-5, aex-6, aexr-1, aexr-2, aexr-3, aff-1, affl-1, afmd-1, afmd-2, age-1, agef-1, agl-1, agns-1, agr-1, ags-3, agt-1,
agt-2, agxt-1, AH10.3, AH10.4, AH6.17, AH6.3, AH9.1, AH9.3, AH9.4, AH9.6, aha-1, ahcy-1, aho-3, ahr-1, ahsa-1, ain-1, ain-2, aip-1, aipl-1, aipr-1, air-1, air-2, ajm-1, akap-17A, akir-1,
akt-2, aldo-2, alfa-1, alg-2, alg-3, alg-4, algn-1, algn-10, algn-11, algn-12, algn-14, algn-2, algn-3, algn-5, algn-6, algn-7, algn-9, alh-1, alh-10, alh-11, alh-12, alh-13, alh-2, alh-3, alh-4,
alh-5, alh-7, alh-8, alh-9, alkb-7, allo-1, alr-1, alx-1, aly-1, aly-2, aly-3, ama-1, aman-2, aman-3, amdh-1, amn-1, ampd-1, amph-1, amt-2, amt-3, amt-4, amx-1, amx-2, amx-3, anat-1,
anc-1, angl-1, ani-1, ani-2, ani-3, anmt-2, anmt-3, anoh-1, anoh-2, anp-1, anr-11, ant-1.1, ant-1.2, ant-1.3, ant-1.4, aos-1, apb-1, apb-3, apc-10, apc-11, apc-17, apc-2, apd-3, ape-1, apg-1,
aph-1, aph-2, apl-1, apm-1, apn-1, app-1, apr-1, aprt-1, aps-1, aps-2, aps-3, aptf-1, aptf-2, aptf-3, aptf-4, apx-1, apy-1, aqp-1, aqp-10, aqp-12, aqp-3, aqp-4, aqp-5, aqp-6, aqp-8,
aqp-9, arc-1, arch-1, ard-1, arf-1, arf-5, arg-1, argk-1, ari-1.1, ari-1.2, ari-1.3, ari-2, ark-1, arl-1, arl-13, arl-3, arl-5, arl-6, arl-8, arle-14, arp-1, arp-6, arr-1, arrd-11, arrd-12,
arrd-13, arrd-15, arrd-16, arrd-17, arrd-18, arrd-19, arrd-21, arrd-22, arrd-23, arrd-24, arrd-25, arrd-27, arrd-3, arrd-4, arrd-5, arrd-6, arrd-7, arrd-8, art-1, arv-1, arx-1, arx-2, arx-3, arx-4, arx-5,
arx-6, arx-7, asah-1, asah-2, asb-1, asb-2, ascc-1, asd-1, asg-1, asg-2, ash-2, asic-2, asm-1, asm-2, asna-1, asna-2, asns-1, asp-12, asp-13, asp-14, asp-15, asp-16, asp-18, asp-19, asp-2,
asp-3, asp-5, asp-6, asp-7, asp-8, asp-9, aspm-1, asps-1, atad-3, atat-2, ate-1, atf-2, atf-4, atf-7, atfs-1, atg-10, atg-13, atg-16.1, atg-16.2, atg-18, atg-2, atg-4.1, atg-4.2, atg-5, atg-7,
atg-9, atgp-1, atgp-2, athp-1, athp-2, athp-3, atic-1, atl-1, atln-1, atln-2, atm-1, atn-1, atp-1, atp-2, atp-3, atp-4, atp-5, atrn-1, attf-2, attf-3, attf-4, attf-6, atx-3, atz-1, ave-1,
avr-14, avr-15, B0001.2, B0001.4, B0001.7, B0001.8, B0019.2, B0024.15, B0024.18, B0024.3, B0025.4, B0025.5, B0034.1, B0034.2, B0034.4, B0034.5, B0034.7, B0035.13, B0035.15, B0035.18, B0035.21, B0035.3, B0041.1, B0041.5, B0041.8,
B0205.1, B0205.12, B0205.13, B0205.14, B0205.4, B0205.5, B0205.8, B0205.9, B0207.1, B0207.10, B0207.11, B0207.2, B0207.5, B0207.6, B0207.7, B0207.9, B0212.3, B0212.6, B0218.5, B0218.7, B0222.1, B0222.10, B0222.11, B0222.5, B0228.1,
B0228.6, B0228.7, B0228.8, B0228.9, B0238.13, B0238.15, B0238.9, B0244.11, B0244.4, B0244.5, B0244.6, B0244.7, B0244.9, B0250.18, B0250.5, B0250.7, B0252.1, B0252.3, B0252.5, B0261.5, B0261.6, B0261.8, B0261.9, B0272.3, B0272.4,
B0273.1, B0273.115, B0280.11, B0280.17, B0280.2, B0280.7, B0280.9, B0281.1, B0281.3, B0281.5, B0281.6, B0284.3, B0285.3, B0285.6, B0286.1, B0294.1, B0294.3, B0302.2, B0302.4, B0303.14, B0303.16, B0303.4, B0303.7, B0304.2, B0304.4,
B0310.1, B0310.3, B0334.10, B0334.20, B0336.12, B0336.13, B0336.7, B0348.1, B0348.2, B0361.11, B0361.3, B0365.9, B0379.1, B0379.6, B0379.7, B0393.7, B0393.8, B0393.9, B0395.3, B0403.3, B0410.1, B0410.3, B0416.10, B0416.11, B0416.2,
B0416.3, B0416.4, B0416.7, B0432.10, B0432.11, B0432.6, B0432.8, B0432.9, B0454.26, B0454.5, B0454.6, B0454.8, B0457.4, B0462.5, B0464.6, B0464.9, B0478.3, B0491.6, B0495.5, B0495.7, B0495.9, B0496.1, B0496.2, B0496.6, B0507.1,
B0507.15, B0507.2, B0507.4, B0507.5, B0507.6, B0507.7, B0507.9, B0511.11, B0511.17, B0511.6, B0513.4, B0513.6, B0524.2, B0524.3, B0524.4, B0524.6, B0545.4, B0546.3, B0546.5, B0554.1, B0554.2, B0554.5, B0554.7, B0563.10, B0563.18,
B0563.5, B0563.6, B0563.7, B0563.8, B0563.9, B0564.2, B0564.6, B0564.9, baf-1, bag-1, bah-1, bah-2, BAH-4, bam-2, bar-1, bas-1, basl-1, bath-1, bath-10, bath-13, bath-15, bath-19, bath-2, bath-20, bath-21,
bath-23, bath-24, bath-25, bath-26, bath-27, bath-28, bath-29, bath-30, bath-36, bath-37, bath-38, bath-4, bath-40, bath-41, bath-42, bath-43, bath-44, bath-45, bath-46, bath-47, bath-5, bath-7, bath-9, baz-2, bbln-1,
bbs-1, bbs-2, bbs-4, bbs-5, bbs-8, bbs-9, bca-2, bcas-2, bcc-1, bcf-1, bckd-1A, bckd-1B, bcl-11, bcl-7, bcmo-1, bcmo-2, bcs-1, BE10.1, BE10.3, BE10.4, BE10.5, bec-1, bed-1, ben-1, best-1,
best-10, best-11, best-12, best-13, best-14, best-15, best-16, best-17, best-18, best-19, best-2, best-20, best-22, best-23, best-24, best-26, best-4, best-5, best-6, bet-1, bgal-2, bgnt-1.1, bgnt-1.2, bgnt-1.3, bgnt-1.4,
bgnt-1.5, bgnt-1.7, bgnt-1.8, bicd-1, bigr-1, bir-1, bir-2, bkip-1, bli-2, bli-3, bli-4, bli-5, bli-6, blmp-1, blos-1, blos-2, blos-4, blos-7, blos-8, blos-9, bltp-2, bltp-3B, bmk-1, bmy-1, bnc-1,
bop-1, bpl-1, bpnt-1, bra-1, bra-2, brc-1, brc-2, brd-1, bre-2, bre-3, bre-5, brf-1, bris-1, bro-1, brp-1, btb-1, btb-10, btb-11, btb-13, btb-16, btb-17, btb-18, btb-19, btb-2, btb-20,
btb-21, btb-3, btb-4, btb-5, btb-6, btb-7, btb-8, btb-9, btbd-10, btbz-2, btf-1, bub-1, bub-3, bud-13, bud-31, bug-1, bus-1, bus-10, bus-12, bus-18, bus-2, bus-24, bus-28, bus-4, bus-5,
bus-8, byn-1, C01A2.1, C01A2.2, C01A2.4, C01A2.6, C01A2.9, C01B10.11, C01B10.3, C01B10.44, C01B10.7, C01B10.9, C01B4.8, C01B7.5, C01B7.7, C01B9.1, C01C10.2, C01C4.2, C01C4.3, C01F1.5, C01F1.6, C01F6.14, C01G10.1, C01G10.10, C01G10.14,
C01G10.17, C01G10.18, C01G10.5, C01G10.7, C01G10.9, C01G12.13, C01G12.16, C01G12.3, C01G12.7, C01G12.9, C01G5.3, C01G5.4, C01G5.5, C01G6.2, C01G6.3, C01G6.4, C01G6.9, C01G8.1, C01H6.3, C01H6.4, C01H6.8, C02B10.4, C02B10.6, C02B4.3, C02B8.1,
C02B8.12, C02B8.7, C02D5.2, C02D5.4, C02E7.10, C02E7.8, C02F12.5, C02F12.8, C02F4.4, C02F4.5, C02F5.10, C02F5.12, C02F5.13, C02F5.2, C02F5.3, C02F5.5, C02G6.1, C02G6.3, C02H6.1, C02H6.3, C03A3.2, C03A7.12, C03A7.13, C03B1.1, C03B1.10,
C03B1.13, C03B1.14, C03B1.2, C03B1.3, C03B1.4, C03B1.5, C03B1.6, C03B1.9, C03B8.2, C03B8.3, C03C10.2, C03C10.5, C03C10.7, C03C10.9, C03C11.1, C03E10.1, C03E10.3, C03F11.2, C03F11.4, C03G5.14, C03G6.17, C03G6.6, C03H12.1, C03H5.4, C03H5.6,
C03H5.7, C04A11.1, C04A11.2, C04A11.5, C04A2.15, C04B4.1, C04B4.2, C04B4.5, C04B4.6, C04C3.4, C04C3.6, C04C3.7, C04C3.9, C04E12.4, C04E12.6, C04E6.4, C04E6.5, C04E6.7, C04E6.8, C04E7.3, C04E7.4, C04E7.5, C04F1.1, C04F12.12, C04F12.16,
C04F12.6, C04F12.7, C04F12.8, C04F5.2, C04F5.8, C04F5.9, C04F6.7, C04G2.10, C04G6.11, C04G6.2, C04G6.4, C04G6.6, C04H4.1, C04H5.1, C04H5.7, C05B5.1, C05B5.12, C05B5.16, C05B5.2, C05B5.4, C05B5.5, C05C10.2, C05C10.3, C05C10.5, C05C10.7,
C05C10.8, C05C12.4, C05C12.5, C05C12.6, C05C8.1, C05C8.5, C05C9.1, C05C9.2, C05C9.3, C05D10.4, C05D11.1, C05D11.13, C05D11.5, C05D12.2, C05D12.3, C05D12.4, C05D12.5, C05D2.8, C05D9.3, C05D9.4, C05D9.7, C05D9.9, C05E11.2, C05E11.3, C05E11.6,
C05E11.7, C05E4.12, C05E4.15, C05E4.7, C05G5.1, C05G5.3, C05G5.5, C06A1.3, C06A1.6, C06A1.7, C06A12.3, C06A12.8, C06A5.10, C06A5.12, C06A5.2, C06A5.3, C06A5.8, C06A6.2, C06A6.4, C06A8.6, C06B3.1, C06B3.16, C06B3.6, C06B3.7, C06B8.2,
C06B8.3, C06B8.7, C06C3.10, C06C3.12, C06C3.3, C06C3.4, C06C3.7, C06C3.9, C06C6.6, C06C6.7, C06C6.8, C06C6.9, C06E1.1, C06E1.11, C06E1.7, C06E1.9, C06E2.1, C06E2.2, C06E2.9, C06E4.2, C06E4.3, C06E4.4, C06E4.6, C06E7.2, C06E7.4,
C06E7.88, C06E8.5, C06G1.1, C06G3.3, C06G3.4, C06G4.4, C06G4.6, C06H2.7, C06H5.11, C06H5.12, C06H5.14, C07A12.18, C07A4.2, C07A4.3, C07A9.10, C07A9.12, C07A9.13, C07A9.5, C07A9.9, C07B5.2, C07B5.6, C07B5.8, C07C7.1, C07D10.1, C07D10.5,
C07D10.6, C07D8.5, C07D8.6, C07E3.10, C07E3.3, C07E3.4, C07E3.8, C07E3.9, C07F11.2, C07G1.6, C07G1.7, C07G3.10, C07G3.8, C07H4.1, C07H6.2, C07H6.9, C08A9.10, C08A9.3, C08B11.9, C08B6.11, C08B6.2, C08B6.6, C08B6.8, C08D8.1, C08E3.1,
C08E3.14, C08E8.1, C08E8.10, C08E8.11, C08E8.4, C08E8.5, C08F1.11, C08F1.6, C08F11.1, C08F11.10, C08F11.13, C08F11.17, C08F11.2, C08F11.3, C08F11.7, C08F8.13, C08F8.15, C08F8.2, C08F8.3, C08F8.6, C08F8.9, C08G5.1, C08G5.3, C08G5.6, C08G5.7,
C08G9.1, C08H9.16, C08H9.18, C09B7.2, C09B8.3, C09B8.4, C09B8.8, C09B9.2, C09B9.7, C09B9.85, C09D4.2, C09D4.3, C09D4.4, C09D4.6, C09D4.9, C09E7.5, C09E7.6, C09E7.8, C09E7.9, C09E8.1, C09E8.4, C09E9.1, C09F5.1, C09F5.3, C09F9.1,
C09F9.2, C09G1.3, C09G1.4, C09G12.17, C09G4.4, C09G5.7, C09G9.1, C09G9.3, C09G9.5, C09G9.8, C09H10.5, C09H10.9, C09H5.1, C09H5.7, C10A4.1, C10A4.10, C10A4.13, C10A4.2, C10A4.4, C10A4.6, C10A4.7, C10A4.9, C10B5.1, C10B5.3, C10C5.3,
C10C5.4, C10C5.5, C10C6.13, C10C6.3, C10C6.7, C10E2.1, C10E2.2, C10E2.4, C10E2.5, C10F3.7, C10G11.1, C10G11.10, C10G11.6, C10G11.8, C10G8.2, C10G8.3, C10G8.4, C10G8.8, C10H11.7, C11D2.3, C11D2.4, C11D2.7, C11E4.6, C11E4.7, C11E4.8,
C11G10.1, C11G10.2, C11G6.2, C11H1.5, C11H1.7, C11H1.8, C12D12.1, C12D12.3, C12D12.4, C12D5.10, C12D5.4, C12D5.9, C12D8.13, C12D8.20, C12D8.21, C12D8.9, C13A10.1, C13A2.10, C13A2.11, C13A2.12, C13A2.2, C13A2.3, C13A2.7, C13B4.1, C13B7.6,
C13B9.2, C13C4.6, C13C4.7, C13C4.8, C13E3.1, C13F10.5, C13F10.6, C13F10.7, C13G5.2, C14A11.6, C14A11.9, C14A4.12, C14A4.13, C14A4.6, C14A4.8, C14A4.9, C14A6.12, C14A6.3, C14A6.6, C14A6.7, C14A6.8, C14B1.2, C14B1.3, C14B1.7, C14B4.2,
C14B9.10, C14B9.2, C14B9.3, C14C10.1, C14C10.2, C14C11.1, C14C11.2, C14C11.4, C14C11.7, C14C6.2, C14C6.3, C14C6.5, C14C6.7, C14E2.1, C14E2.11, C14E2.3, C14E2.4, C14E2.6, C14E2.7, C14F11.4, C14F11.7, C14H10.2, C14H10.3, C15A11.2, C15A11.4,
C15A11.7, C15B12.1, C15B12.3, C15B12.4, C15B12.8, C15B12.9, C15C6.2, C15C6.3, C15C7.4, C15C7.6, C15C8.4, C15C8.5, C15C8.6, C15C8.7, C15C8.8, C15F1.1, C15F1.2, C15F1.5, C15F1.8, C15H11.1, C15H11.10, C15H11.11, C15H11.13, C15H7.3, C15H7.4,
C15H9.11, C15H9.2, C15H9.3, C15H9.5, C15H9.9, C16A11.10, C16A11.3, C16A11.4, C16A11.5, C16A11.7, C16A3.2, C16A3.5, C16A3.6, C16B8.2, C16B8.4, C16C10.1, C16C10.13, C16C10.4, C16C10.8, C16C10.9, C16C2.4, C16C4.1, C16C8.11, C16C8.12, C16C8.14,
C16C8.16, C16C8.17, C16C8.19, C16C8.20, C16C8.21, C16C8.22, C16C8.4, C16C8.5, C16C8.8, C16D6.1, C16D6.3, C16D9.3, C16D9.4, C16D9.5, C16D9.6, C16D9.8, C16D9.9, C16E9.1, C16E9.2, C16H3.3, C17A2.3, C17A2.4, C17A2.7, C17B7.10, C17B7.12,
C17B7.14, C17B7.2, C17B7.3, C17B7.4, C17B7.5, C17B7.8, C17B7.9, C17C3.11, C17C3.13, C17C3.15, C17C3.2, C17C3.24, C17C3.3, C17C3.5, C17C3.6, C17C3.9, C17D12.3, C17D12.5, C17D12.9, C17E4.1, C17E4.10, C17E4.11, C17E4.19, C17E4.20, C17E7.13,
C17E7.4, C17E7.9, C17F3.1, C17F3.3, C17F4.11, C17F4.12, C17F4.2, C17F4.3, C17F4.7, C17F4.8, C17G1.2, C17G10.1, C17G10.3, C17G10.6, C17G10.7, C17H1.2, C17H11.1, C17H11.5, C17H11.6, C17H12.11, C17H12.12, C17H12.2, C17H12.3, C17H12.5, C17H12.6,
C17H12.8, C18A11.1, C18A11.3, C18A11.4, C18A11.6, C18A3.10, C18A3.11, C18A3.3, C18A3.7, C18B10.6, C18B2.3, C18B2.4, C18B2.5, C18C4.5, C18C4.7, C18D11.1, C18D11.10, C18D11.3, C18D11.6, C18D11.7, C18D11.9, C18D4.3, C18D4.4, C18D4.8, C18E3.1,
C18E3.3, C18E3.4, C18E9.5, C18E9.7, C18E9.8, C18E9.9, C18F10.2, C18F10.9, C18G1.8, C18G1.9, C18H2.4, C18H2.5, C18H7.10, C18H7.12, C18H7.13, C18H7.14, C18H7.4, C18H7.5, C18H7.6, C18H9.1, C18H9.5, C18H9.6, C23F12.3, C23G10.1, C23G10.10,
C23G10.11, C23G10.2, C23G10.5, C23G10.7, C23H3.5, C23H3.9, C23H4.6, C23H4.8, C23H5.12, C23H5.15, C23H5.8, C24A11.1, C24A11.2, C24A11.5, C24A11.6, C24A3.1, C24A3.4, C24A3.9, C24A8.6, C24B5.4, C24B9.3, C24D10.2, C24D10.4, C24D10.5, C24D10.6,
C24D10.9, C24F3.2, C24G6.8, C24H10.2, C24H10.3, C24H11.1, C24H11.2, C24H11.5, C24H12.1, C24H12.10, C24H12.12, C24H12.2, C24H12.4, C24H12.7, C24H12.8, C25A1.1, C25A1.15, C25A11.1, C25A11.10, C25A11.2, C25A6.1, C25A8.5, C25B8.8, C25D7.10, C25D7.16,
C25D7.5, C25D7.9, C25E10.11, C25E10.12, C25E10.13, C25E10.16, C25E10.4, C25E10.5, C25F6.1, C25F6.6, C25F6.8, C25F9.10, C25F9.12, C25F9.13, C25F9.14, C25F9.15, C25F9.4, C25F9.5, C25F9.6, C25F9.8, C25G4.2, C25G4.3, C25G4.7, C25G4.8, C25H3.1,
C25H3.14, C25H3.15, C25H3.16, C25H3.17, C25H3.3, C25H3.7, C26B2.2, C26B2.5, C26B2.7, C26B9.1, C26B9.2, C26B9.5, C26B9.6, C26C6.10, C26C6.6, C26C6.8, C26C6.9, C26D10.3, C26D10.4, C26D10.6, C26D10.7, C26E1.1, C26E1.2, C26E6.1, C26E6.12,
C26F1.3, C26G2.2, C26H9A.3, C27A12.4, C27A2.12, C27A2.8, C27A7.3, C27A7.5, C27A7.8, C27A7.9, C27B7.6, C27B7.7, C27B7.9, C27C12.1, C27C12.3, C27C12.4, C27C7.5, C27C7.7, C27D6.11, C27D6.3, C27D8.1, C27D8.2, C27D8.3, C27D8.4, C27D9.1,
C27D9.2, C27F2.10, C27F2.4, C27F2.6, C27F2.7, C27F2.9, C27H2.2, C27H5.2, C27H5.6, C27H6.8, C27H6.9, C28A5.1, C28A5.2, C28A5.6, C28C12.1, C28C12.11, C28C12.12, C28D4.10, C28D4.4, C28D4.5, C28D4.7, C28D4.8, C28F5.1, C28F5.4, C28G1.10,
C28G1.2, C28G1.6, C28H8.2, C28H8.3, C28H8.5, C28H8.7, C28H8.8, C29A12.1, C29A12.22, C29A12.6, C29E4.10, C29E4.12, C29E4.13, C29E4.14, C29F3.3, C29F3.7, C29F4.3, C29F5.1, C29F5.5, C29F5.8, C29F7.1, C29F7.10, C29F7.2, C29F7.3, C29F9.12,
C29F9.5, C29F9.6, C29G2.1, C29G2.2, C29G2.3, C29G2.6, C29H12.2, C29H12.6, C30A5.10, C30A5.16, C30A5.4, C30B5.2, C30B5.6, C30E1.3, C30E1.4, C30E1.6, C30E1.7, C30E1.8, C30F12.2, C30F12.3, C30F12.4, C30F12.5, C30F2.2, C30F8.3, C30G12.1,
C30G12.2, C30G12.3, C30G12.4, C30G12.6, C30G4.2, C30G4.4, C30G4.5, C30G4.7, C30G7.3, C30G7.4, C30G7.5, C30H6.12, C30H6.5, C30H6.8, C30H6.9, C31A11.13, C31B8.1, C31B8.12, C31B8.16, C31B8.2, C31B8.9, C31C9.6, C31E10.1, C31E10.4, C31E10.6,
C31G12.1, C31G12.3, C31H1.1, C31H1.2, C31H1.5, C31H1.7, C31H2.14, C31H2.4, C31H5.1, C31H5.4, C31H5.5, C31H5.6, C31H5.7, C32A9.1, C32B5.15, C32B5.7, C32D5.10, C32D5.11, C32D5.12, C32D5.4, C32D5.7, C32D5.8, C32E12.1, C32E12.4, C32E8.1,
C32E8.12, C32E8.4, C32E8.9, C32F10.4, C32F10.8, C32H11.11, C32H11.3, C32H11.4, C33A11.2, C33A12.19, C33A12.3, C33A12.4, C33B4.4, C33B4.5, C33C12.12, C33C12.4, C33D3.3, C33D3.4, C33D3.5, C33D9.10, C33D9.13, C33D9.3, C33D9.6, C33D9.8, C33E10.10,
C33E10.5, C33E10.6, C33F10.1, C33F10.11, C33F10.12, C33F10.4, C33F10.8, C33G3.4, C33G3.5, C33G3.6, C33G8.13, C33G8.2, C33H5.1, C33H5.13, C33H5.16, C34B2.11, C34B2.3, C34B2.4, C34B2.9, C34B4.2, C34B4.3, C34B4.4, C34B4.5, C34B7.1, C34C12.1,
C34C12.2, C34C12.6, C34C12.8, C34C12.9, C34C6.10, C34C6.2, C34C6.9, C34D10.1, C34D4.10, C34D4.2, C34D4.3, C34E10.10, C34E10.9, C34E11.2, C34E11.4, C34E11.7, C34E7.3, C34F11.1, C34F11.2, C34F11.5, C34F11.8, C34F6.1, C34F6.10, C34F6.11, C34F6.12,
C34F6.5, C34F6.7, C34F6.9, C34G6.3, C34H4.1, C34H4.2, C34H4.5, C35A11.2, C35A11.3, C35A11.4, C35A5.10, C35A5.11, C35A5.3, C35A5.4, C35A5.6, C35B1.2, C35B1.4, C35B1.9, C35C5.10, C35C5.8, C35C5.9, C35D10.1, C35D10.10, C35D10.17, C35D10.5,
C35D10.6, C35D10.7, C35D6.4, C35E7.10, C35E7.11, C35E7.2, C35E7.3, C35E7.4, C35E7.5, C35E7.6, C35E7.7, C35E7.9, C36A4.4, C36B1.11, C36B1.13, C36B1.14, C36B1.6, C36B1.9, C36B7.1, C36B7.2, C36B7.3, C36B7.4, C36B7.5, C36B7.6, C36B7.8,
C36C5.15, C36C5.4, C36C9.4, C36C9.5, C36C9.6, C36E6.2, C36E6.8, C36E8.4, C36E8.6, C36F7.5, C37A2.8, C37A5.11, C37A5.5, C37A5.6, C37A5.7, C37C3.10, C37C3.11, C37C3.12, C37C3.9, C37E2.2, C37E2.3, C37H5.14, C37H5.5, C38C10.3, C38C3.3,
C38C3.4, C38C3.6, C38C3.8, C38C5.1, C38D4.7, C38D9.13, C38D9.2, C38D9.8, C38H2.2, C38H2.3, C39B10.1, C39B10.3, C39B10.4, C39B10.5, C39B10.7, C39B5.10, C39B5.14, C39B5.2, C39B5.5, C39B5.6, C39D10.1, C39D10.11, C39D10.5, C39D10.8, C39D10.9,
C39E9.12, C39E9.7, C39F7.1, C39F7.5, C40A11.2, C40A11.3, C40A11.4, C40A11.7, C40A11.8, C40C9.3, C40C9.4, C40H1.2, C40H1.7, C40H1.8, C40H1.9, C40H5.2, C40H5.7, C41A3.2, C41C4.9, C41D11.3, C41D11.4, C41D11.9, C41D7.1, C41G11.1, C41G6.12,
C41G6.13, C41G6.16, C41G7.15, C41G7.7, C41G7.8, C41H7.1, C41H7.2, C42C1.12, C42C1.3, C42C1.6, C42C1.8, C42C1.9, C42D4.13, C42D4.18, C42D8.1, C42D8.9, C43D7.4, C43D7.7, C43D7.8, C43E11.12, C43E11.5, C43E11.9, C43F9.5, C43H6.4, C43H6.6,
C44B11.1, C44B11.6, C44B12.3, C44B12.6, C44B12.9, C44B7.11, C44B7.5, C44B7.7, C44B9.2, C44B9.3, C44C1.1, C44C1.6, C44C10.10, C44C10.12, C44C10.15, C44C10.3, C44C10.5, C44C10.6, C44C10.7, C44C10.9, C44C11.6, C44E12.1, C44E4.5, C44F1.1, C44H4.8,
C44H9.5, C44H9.6, C44H9.7, C45B11.2, C45B11.5, C45B11.6, C45B11.8, C45B11.9, C45B2.2, C45B2.3, C45B2.6, C45B2.8, C45E1.5, C45E5.1, C45E5.3, C45G3.4, C45G7.4, C45G9.10, C45G9.11, C45G9.12, C45G9.14, C45G9.2, C45G9.4, C45G9.6, C45G9.8,
C45G9.9, C45H4.13, C45H4.14, C45H4.18, C46A5.4, C46A5.6, C46C11.3, C46C11.4, C46C2.2, C46C2.3, C46C2.5, C46C2.6, C46C2.7, C46E10.1, C46E10.2, C46E10.3, C46E10.8, C46F11.4, C46F11.5, C46F11.6, C46G7.1, C46G7.2, C46G7.5, C46H11.1, C46H11.10,
C46H11.2, C46H11.3, C46H11.6, C46H11.7, C46H3.1, C46H3.2, C46H3.3, C47A10.12, C47A4.1, C47A4.3, C47A4.5, C47B2.2, C47B2.9, C47C12.2, C47D12.2, C47D12.5, C47E12.10, C47E12.12, C47E12.13, C47E12.14, C47E12.2, C47E12.9, C47E8.1, C47E8.11, C47E8.3,
C47E8.4, C47E8.9, C47F8.1, C47F8.3, C47F8.5, C47F8.6, C47F8.7, C47G2.3, C47G2.4, C47G2.8, C48B4.10, C48B4.11, C48B4.12, C48B4.13, C48B4.3, C48B4.6, C48B4.7, C48B4.8, C48B4.9, C48B6.10, C48B6.2, C48B6.4, C48B6.9, C48D5.3, C48E7.1,
C48E7.6, C48E7.7, C49A1.10, C49A9.1, C49A9.10, C49A9.2, C49A9.3, C49A9.4, C49A9.5, C49A9.6, C49C3.10, C49C3.11, C49C3.15, C49C3.20, C49C3.21, C49C3.6, C49C3.7, C49C3.8, C49C3.9, C49C8.1, C49C8.2, C49C8.3, C49D10.7, C49F5.3, C49F5.5,
C49F5.8, C49F8.1, C49G7.1, C49G7.10, C49G7.12, C49G7.6, C49G7.7, C49G9.2, C49H3.12, C49H3.16, C49H3.3, C49H3.4, C50A2.3, C50A2.7, C50B6.1, C50B6.3, C50B6.7, C50B6.9, C50B8.4, C50B8.5, C50B8.6, C50C3.1, C50C3.19, C50C3.5, C50D2.1,
C50D2.10, C50D2.2, C50D2.6, C50D2.7, C50E10.1, C50E10.2, C50E3.11, C50E3.12, C50E3.13, C50E3.15, C50E3.2, C50E3.5, C50E3.9, C50F2.1, C50F2.2, C50F2.5, C50F2.7, C50F4.1, C50F4.10, C50F4.12, C50F4.16, C50F4.4, C50F4.6, C50F4.9, C50F7.3,
C50F7.9, C50H11.13, C50H2.13, C50H2.4, C50H2.5, C50H2.7, C51E3.6, C51E3.9, C52A10.3, C52A11.3, C52A11.5, C52B11.4, C52B11.5, C52B9.10, C52B9.4, C52B9.8, C52D10.1, C52D10.3, C52E2.2, C52E2.3, C52E2.4, C52E2.5, C52E4.12, C52E4.7, C52G5.3,
C53A3.1, C53A3.3, C53A5.11, C53A5.13, C53A5.16, C53A5.17, C53A5.9, C53B4.2, C53B4.3, C53B7.3, C53B7.6, C53C7.3, C53D5.1, C53D5.5, C53D6.10, C53D6.11, C53D6.5, C53D6.6, C53D6.7, C53D6.8, C53H9.2, C53H9.3, C54A12.3, C54C6.4, C54C6.7,
C54C8.12, C54C8.4, C54D1.7, C54D10.10, C54D10.13, C54D10.3, C54D10.4, C54D10.5, C54D10.9, C54D2.6, C54E10.1, C54E10.10, C54E10.11, C54E10.3, C54E10.6, C54E10.7, C54E10.8, C54E4.4, C54E4.5, C54F6.12, C54F6.15, C54F6.16, C54F6.17, C54F6.18, C54F6.3,
C54F6.5, C54F6.6, C54G10.1, C54G4.2, C54G4.3, C54G4.5, C54G4.7, C54G4.9, C54G6.3, C54H2.4, C55A1.1, C55A1.11, C55A1.15, C55A1.4, C55A1.6, C55A1.7, C55A1.9, C55A6.1, C55A6.12, C55A6.3, C55A6.6, C55A6.7, C55B6.1, C55B7.11, C55C2.4,
C55C3.1, C55C3.2, C55C3.3, C55C3.4, C55C3.6, C55C3.7, C55C3.8, C55H1.1, C56A3.4, C56C10.11, C56C10.6, C56C10.7, C56C10.9, C56E10.3, C56E6.7, C56E6.9, C56G2.15, C56G2.4, C56G2.5, C56G2.9, C56G3.2, caap-1, cacn-1, cah-1, cah-2,
cah-4, cah-5, cah-6, cal-1, cal-2, cal-3, cal-4, cal-6, cal-7, cal-8, calf-1, calm-1, calu-1, calu-2, cam-1, camt-1, cand-1, cank-26, cap-1, capa-1, capg-1, capg-2, car-1, cars-1, cas-1,
cas-2, cash-1, cat-1, cat-4, cat-6, catp-1, catp-4, catp-5, catp-6, catp-8, cav-1, cav-2, cbd-1, cbl-1, cblc-1, cbp-1, cbp-2, cbp-3, cbpl-1, cbs-2, CC8.1, CC8.3, ccar-1, ccb-1, ccb-2,
ccch-1, ccch-2, ccch-3, ccch-5, cccp-1, ccct-1, ccd-5, ccdc-12, ccdc-149, ccdc-47, ccdc-55, ccep-290, ccep-97, ccf-1, ccg-1, cchl-1, ccm-2, ccm-3, ccnk-1, ccpp-1, ccpp-6, cct-1, cct-2, cct-4, cct-5,
cct-6, cct-7, cct-8, ccz-1, CD4.1, CD4.11, CD4.5, CD4.8, cdap-2, cdc-25.1, cdc-25.2, cdc-25.3, cdc-25.4, cdc-26, cdc-37, cdc-42, cdc-48.1, cdc-48.2, cdc-48.3, cdc-50.B, cdc-5L, cdc-6, cdc-7, cdc-73, cdd-1,
cdd-2, cdf-2, cdgs-1, cdh-1, cdh-12, cdh-3, cdh-5, cdh-8, cdh-9, cdk-1, cdk-11.1, cdk-11.2, cdk-12, cdk-14, cdk-2, cdk-4, cdk-5, cdk-7, cdk-9, cdka-1, cdkl-1, cdkr-3, cdl-1, cdo-1, cdr-1,
cdr-2, cdr-3, cdr-4, cdr-6, cdt-1, cdt-2, CE7X_3.1, CE7X_3.2, cebp-1, cebp-2, cec-1, cec-10, cec-2, cec-3, cec-4, cec-5, cec-6, cec-7, cec-8, ced-1, ced-10, ced-11, ced-12, ced-13, ced-2,
ced-3, ced-4, ced-5, ced-6, ced-7, ced-8, ced-9, cee-1, ceeh-1, ceeh-2, ceh-1, ceh-10, ceh-100, ceh-12, ceh-13, ceh-14, ceh-16, ceh-17, ceh-18, ceh-2, ceh-20, ceh-21, ceh-22, ceh-23, ceh-24,
ceh-28, ceh-30, ceh-32, ceh-34, ceh-38, ceh-39, ceh-40, ceh-41, ceh-43, ceh-44, ceh-45, ceh-48, ceh-49, ceh-5, ceh-54, ceh-57, ceh-58, ceh-6, ceh-60, ceh-62, ceh-63, ceh-7, ceh-75, ceh-79, ceh-8,
ceh-81, ceh-82, ceh-83, ceh-84, ceh-85, ceh-86, ceh-9, ceh-91, ceh-93, ceh-99, cel-1, cep-1, cepr-104.1, cepr-104.2, cepr-104.3, cept-1, cept-2, cerk-1, cert-1, ces-1, ces-2, cest-1.1, cest-1.2, cest-10, cest-12,
cest-15, cest-16, cest-19, cest-2.1, cest-2.2, cest-2.3, cest-24, cest-25, cest-27, cest-28, cest-29, cest-3, cest-30, cest-31, cest-32, cest-33, cest-34, cest-35.1, cest-35.2, cest-4, cest-5.1, cest-5.2, cest-6, cest-7, cest-8,
cest-9.1, cest-9.2, cex-1, cey-1, cey-3, cey-4, cfap-20, cfap-36, cfh-1, cfim-1, cfim-2, cfp-1, cft-1, cgef-1, cgp-1, cgr-1, cgt-1, cgt-2, cgt-3, cha-1, chaf-1, chaf-2, chat-1, chc-1, chca-1,
chch-3, chd-1, chd-3, chdh-1, chdp-1, che-1, che-10, che-11, che-13, che-14, che-2, che-3, che-7, chil-1, chil-10, chil-11, chil-12, chil-13, chil-14, chil-15, chil-16, chil-17, chil-18, chil-19, chil-2,
chil-21, chil-22, chil-23, chil-24, chil-25, chil-26, chil-27, chil-28, chil-3, chil-4, chil-5, chil-6, chil-7, chil-9, chin-1, chk-1, chk-2, chl-1, chmp-7, chn-1, cho-1, chp-1, chpf-1, chpf-2, cht-1,
cht-2, cht-4, cht-5, chtb-1, chtb-2, chtl-1, chts-1, chup-1, chw-1, ciao-1, ciao-2B, cic-1, cid-1, cids-1, cif-1, cil-7, cin-4, cip-2A, cir-1, cisd-1, cisd-3.1, cisd-3.2, cit-1.1, citk-1, citk-2,
cka-1, cka-2, ckb-1, ckb-2, ckb-3, ckb-4, cki-2, ckk-1, ckr-1, ckr-2, cks-1, cku-70, cku-80, cla-1, clc-1, clc-10, clc-11, clc-12, clc-14, clc-15, clc-17, clc-18, clc-19, clc-2, clc-20,
clc-23, clc-25, clc-26, clc-27, clc-28, clc-3, clc-30, clc-31, clc-33, clc-4, clc-5, clc-6, clc-7, clc-8, clc-9, cld-1, cle-1, clec-101, clec-102, clec-103, clec-104, clec-105, clec-108, clec-109, clec-11,
clec-110, clec-114, clec-115, clec-116, clec-117, clec-118, clec-119, clec-12, clec-120, clec-122, clec-123, clec-128, clec-129, clec-13, clec-130, clec-131, clec-132, clec-134, clec-135, clec-136, clec-138, clec-139, clec-140, clec-141, clec-142,
clec-143, clec-144, clec-145, clec-147, clec-149, clec-15, clec-150, clec-153, clec-156, clec-157, clec-158, clec-159, clec-160, clec-161, clec-162, clec-163, clec-164, clec-165, clec-166, clec-167, clec-168, clec-17, clec-170, clec-174, clec-175,
clec-176, clec-178, clec-18, clec-181, clec-182, clec-183, clec-184, clec-185, clec-186, clec-187, clec-188, clec-189, clec-190, clec-191, clec-193, clec-194, clec-195, clec-197, clec-198, clec-199, clec-2, clec-20, clec-202, clec-203, clec-204,
clec-205, clec-207, clec-208, clec-209, clec-21, clec-210, clec-211, clec-212, clec-213, clec-215, clec-216, clec-217, clec-218, clec-219, clec-22, clec-221, clec-222, clec-223, clec-225, clec-226, clec-227, clec-228, clec-229, clec-230, clec-231,
clec-232, clec-233, clec-238, clec-24, clec-240, clec-241, clec-244, clec-247, clec-248, clec-249, clec-25, clec-250, clec-251, clec-252, clec-253, clec-256, clec-257, clec-26, clec-260, clec-261, clec-262, clec-263, clec-264, clec-265, clec-266
